Organism: Mus musculus
Source: Alliance of Genome Resources curated wild-type expression
Aspect: anatomical structure

Genes expressed here (1):
- Ptp4a1 (protein tyrosine phosphatase 4a1): (TS26, RNA in situ) PMID:10194868

Structure: vertebral neural arch
Identifier: EMAPA:36614
Parent terms: part of vertebra
